Organism: Homo sapiens
Source: ChEA3 tissue library, upper GI
Content: genes co-expressed with the factor in samples of this tissue

Co-expressed genes (300):
EHBP1L1, HSPG2, KIF1C, FLNA, PYGB, PKD1, TLN1, NACC2, ACTN1, FLNC, CACNA1H, RP11-958N24.1, JPH2, TNS1, MYH11, NFE2L1, LAMB2, GSN, LRP1, SFRP5, TNXB, PLIN4, AHNAK, TEKTIP1, SYNPO2,
TMEM252, ITGA7, SVIL, CAVIN1, SORBS1, TNRC18, FKBP8, CRIM1, DAAM2, CNN1, MYO1C, RP11-47G11.2, MAOA, ZNF106, GABRA5, SOD3, PALLD, ITGA5, ALDH1B1, GPX3, TACC1, PIP5K1C, EEF2, ABCC1, HSPB8,
PTGS1, COL8A2, CSRP1, ANTXR2, PRUNE2, GAS6, PLEKHF1, LAMC1, SAMHD1, ARHGEF17, SPEG, RP11-114M1.3, LPP, CBX7, FBXW5, ACTN4, ZHX3, ITGB3, SSR4P1, ZNF768, RAPGEF1, NRP2, CDC42BPB, CEP170B, SBF1,
FKBP5, HSPB7, RP11-730A19.9, DMPK, HMCN1, MEIS3P2, FYCO1, STK40, KCNMA1, NIBAN1, LTBP1, NCS1, PGM5, MICAL2, AOC3, HCRTR1, PPP1R12B, PPP1R12C, MFN2, ZBTB47, HUWE1, CTD-2010I16.1, CCDC69, KLHL38, RP11-514P8.6,
UBR4, DAB2IP, CCDC71, SRCAP, TMEM129, IGSF9B, SUN2, AHNAK2, AC013264.1, SEPTIN9, PLEC, AQP1, SORT1, ARHGEF11, VWF, HAPLN2, MAP4, KBTBD4, COL4A2, SPSB1, NTN1, ARRDC4, EPAS1, ASB2, LRP10,
DYNC1H1, SH3D19, ADCY5, TAGLN, PTPRS, TENT5B, APP, SLC38A1, ZC3H7B, MBNL1, ATP5PBP5, PRRC2A, TPM2, RP11-41L14.1, ARHGAP35, LONRF1, COL12A1, ESYT2, MYZAP, ATP8A2P2, DLST, HLF, TMEM47, PRELP, KLF9,
CNTNAP3P2, SPTAN1, NT5DC3, PLXNA1, SRF, KMT2D, IRAG1, RP11-1212A22.1, PBXIP1, CHRDL1, ITPR1, AP2B1, AMOTL2, ILRUN, RASSF3, TINAGL1, C3, PACSIN2, INPP5A, RP11-545A16.3, CORO1C, COL4A6, TSSK5P, CPT1A, CENPB,
GALNT15, HIPK3, MTSS2, RUSF1, IGLV5-52, C4A, MED13L, MICALL1, VCL, HCFC1, MAOB, SCAP, TAOK2, CCN5, PIEZO1, TRAPPC10, CPXM2, RP11-15E1.6, AMOTL1, PLXNB1, EIF4G1, GXYLT1P3, CNOT12, EIF4EBP2, DUSP3,
EVC, BLTP2, ATP2A2, MAFK, TGFBR2, ABL1, PCNX3, PTPN11, HTT, ERRFI1, TRRAP, PKD1P1, MTOR, TP53TG5, CLUH, TFE3, CBX6, CLIC4, PPP1CB, RP11-266L9.6, MYOC, DAPK3, ZBTB16, SYDE2, PI4KA,
SLC20A2, RAI1, INTS1, A4GALT, HSFX1, ATP2B4, SMTN, RP11-504G3.4, ESRRA, EIF4G2, IGFBP6, EOGT, KCNQ4, PRPF8, CSDE1, FAM168B, AOX1, ZYX, IQGAP1, GPR150, NKD1, GCN1, LAMA5, ATL3, GPD1L,
FNBP1, NDST1, IGF2R, MAMDC2, PPAN-P2RY11, JADE2, FURIN, ANKRD52, TMTC1, ZZEF1, NUDT4B, NUDT4P2, ATN1, ATP10A, CST5, ARFGEF2, ADARB1, SCARA5, GUCD1, SMG5, RP11-438L7.3, TNIP2, DOCK11, TEAD1, LMTK2,
USP35, FAT1, PDK4, DCTN1, AMBRA1, RP4-730K3.3, OR6L2P, ADAM15, DLG5, VPS13D, ZNF219, FAM53A, C7, OGDH, TRAK2, ARHGEF18, KITLG, DAG1, SLC39A14, ANO6, HERC2, ARHGAP23, ZBTB7B, GULOP, TRIM47

Transcription factor: SKI (SKI proto-oncogene)
